Organism: Homo sapiens
Source: GenCC gene-disease validity submissions

Genes (1):
- GABBR1 (gamma-aminobutyric acid type B receptor subunit 1): moderate (autosomal dominant, G2P) PMID:36103875; strong (autosomal dominant, PanelApp Australia) PMID:36103875

Disease: neurodevelopmental disorder with language delay and variable cognitive abnormalities
Identifier: MONDO:0957779
